# telomere organization (GO:0032200)

Organism: Homo sapiens
Source: miEAA, GO Annotations indirect mature

microRNAs (356):
hsa-miR-539-5p, hsa-miR-767-5p, hsa-miR-3163, hsa-miR-6787-3p, hsa-miR-519b-5p, hsa-miR-4747-5p, hsa-miR-361-3p, hsa-miR-4662b, hsa-miR-6768-5p, hsa-miR-1-3p, hsa-miR-92b-3p, hsa-miR-4499, hsa-miR-613, hsa-miR-27b-3p, hsa-miR-5692b, hsa-miR-6828-5p, hsa-miR-486-5p, hsa-miR-3940-5p, hsa-miR-335-5p, hsa-miR-423-3p, hsa-miR-18b-3p, hsa-miR-585-5p, hsa-miR-379-3p, hsa-miR-4698, hsa-miR-1193,
hsa-miR-331-3p, hsa-miR-128-1-5p, hsa-miR-616-5p, hsa-miR-522-5p, hsa-miR-4329, hsa-miR-487a-5p, hsa-miR-5196-5p, hsa-miR-3658, hsa-miR-4766-5p, hsa-miR-8077, hsa-miR-26b-5p, hsa-miR-4715-5p, hsa-miR-518d-5p, hsa-miR-6745, hsa-miR-221-3p, hsa-miR-1226-3p, hsa-miR-6803-5p, hsa-miR-382-5p, hsa-miR-630, hsa-miR-3681-3p, hsa-miR-512-5p, hsa-miR-4251, hsa-miR-1224-5p, hsa-miR-373-5p, hsa-miR-10b-5p,
hsa-miR-4745-5p, hsa-miR-27a-3p, hsa-miR-5006-5p, hsa-miR-499b-5p, hsa-miR-144-3p, hsa-miR-432-3p, hsa-miR-374a-3p, hsa-miR-769-5p, hsa-miR-371b-5p, hsa-miR-4784, hsa-miR-22-3p, hsa-miR-5690, hsa-miR-367-3p, hsa-miR-651-3p, hsa-miR-372-5p, hsa-miR-196a-5p, hsa-miR-520g-5p, hsa-miR-4259, hsa-miR-25-3p, hsa-miR-877-5p, hsa-miR-499a-5p, hsa-miR-100-5p, hsa-miR-4328, hsa-miR-146a-3p, hsa-miR-4663,
hsa-miR-5010-3p, hsa-miR-6859-3p, hsa-miR-129-5p, hsa-miR-497-5p, hsa-miR-2113, hsa-miR-4789-3p, hsa-miR-1276, hsa-miR-450a-1-3p, hsa-miR-7976, hsa-miR-3606-3p, hsa-miR-4324, hsa-miR-1305, hsa-miR-4323, hsa-miR-299-3p, hsa-miR-1227-5p, hsa-miR-4689, hsa-miR-6756-5p, hsa-miR-29a-3p, hsa-miR-4477b, hsa-miR-495-5p, hsa-miR-544b, hsa-miR-466, hsa-miR-4447, hsa-miR-548n, hsa-miR-5196-3p,
hsa-miR-206, hsa-miR-6759-5p, hsa-miR-4512, hsa-miR-5004-3p, hsa-miR-3150b-3p, hsa-miR-324-5p, hsa-miR-183-5p, hsa-miR-5682, hsa-miR-330-3p, hsa-miR-505-3p, hsa-miR-374b-5p, hsa-miR-93-3p, hsa-miR-671-5p, hsa-miR-5197-3p, hsa-miR-548aj-5p, hsa-miR-4755-3p, hsa-miR-548aw, hsa-miR-5692c, hsa-miR-369-3p, hsa-miR-3167, hsa-miR-8057, hsa-miR-92a-2-5p, hsa-miR-1203, hsa-miR-320a-3p, hsa-miR-7705,
hsa-miR-4776-5p, hsa-miR-3121-5p, hsa-miR-4713-3p, hsa-miR-1249-5p, hsa-miR-5692a, hsa-miR-6895-3p, hsa-miR-203b-5p, hsa-miR-6816-3p, hsa-let-7b-5p, hsa-miR-1236-5p, hsa-miR-380-3p, hsa-miR-935, hsa-miR-4712-3p, hsa-miR-6770-5p, hsa-miR-29c-3p, hsa-miR-192-5p, hsa-miR-329-5p, hsa-miR-3663-3p, hsa-miR-4793-5p, hsa-miR-7856-5p, hsa-miR-3691-5p, hsa-miR-363-3p, hsa-miR-3171, hsa-miR-548f-5p, hsa-miR-3921,
hsa-miR-1291, hsa-miR-204-5p, hsa-miR-6835-5p, hsa-miR-6842-5p, hsa-miR-652-3p, hsa-miR-876-5p, hsa-miR-1261, hsa-miR-4781-3p, hsa-miR-412-3p, hsa-miR-17-5p, hsa-miR-629-5p, hsa-miR-92a-1-5p, hsa-miR-618, hsa-miR-5589-3p, hsa-miR-6827-3p, hsa-miR-485-5p, hsa-miR-6766-5p, hsa-let-7a-5p, hsa-miR-15a-5p, hsa-miR-3122, hsa-miR-503-3p, hsa-miR-6801-5p, hsa-miR-4432, hsa-miR-6797-5p, hsa-miR-6762-5p,
hsa-miR-4507, hsa-miR-5693, hsa-miR-93-5p, hsa-miR-1290, hsa-miR-520c-5p, hsa-miR-548g-3p, hsa-miR-6075, hsa-miR-6858-5p, hsa-miR-34a-3p, hsa-miR-129-1-3p, hsa-miR-129-2-3p, hsa-miR-6885-3p, hsa-miR-1225-5p, hsa-miR-605-5p, hsa-miR-6751-5p, hsa-miR-142-3p, hsa-miR-938, hsa-miR-7160-5p, hsa-miR-4481, hsa-miR-887-5p, hsa-miR-2053, hsa-miR-141-5p, hsa-miR-6752-5p, hsa-miR-760, hsa-miR-1200,
hsa-miR-328-3p, hsa-miR-6124, hsa-miR-1304-5p, hsa-miR-513a-3p, hsa-miR-340-5p, hsa-miR-1293, hsa-miR-4725-5p, hsa-miR-518f-5p, hsa-miR-8055, hsa-miR-1253, hsa-miR-19b-3p, hsa-miR-3614-5p, hsa-miR-526a-5p, hsa-miR-4729, hsa-miR-4294, hsa-miR-23b-3p, hsa-miR-5003-3p, hsa-miR-484, hsa-miR-6718-5p, hsa-miR-589-3p, hsa-miR-4483, hsa-miR-6804-5p, hsa-miR-5191, hsa-miR-29b-2-5p, hsa-miR-8087,
hsa-miR-181d-5p, hsa-miR-890, hsa-miR-137-3p, hsa-miR-6513-5p, hsa-miR-92a-3p, hsa-miR-3148, hsa-miR-1233-3p, hsa-miR-6775-3p, hsa-miR-425-3p, hsa-miR-6824-5p, hsa-miR-4796-3p, hsa-miR-5585-3p, hsa-miR-4495, hsa-miR-374a-5p, hsa-miR-4668-3p, hsa-miR-523-5p, hsa-miR-527, hsa-miR-638, hsa-miR-7853-5p, hsa-miR-6728-5p, hsa-miR-5699-5p, hsa-miR-340-3p, hsa-miR-548x-5p, hsa-miR-5011-5p, hsa-miR-100-3p,
hsa-miR-598-3p, hsa-miR-19a-3p, hsa-miR-16-5p, hsa-miR-410-3p, hsa-miR-541-5p, hsa-miR-6761-5p, hsa-miR-892c-3p, hsa-miR-8063, hsa-miR-4494, hsa-miR-769-3p, hsa-miR-26a-5p, hsa-miR-519a-5p, hsa-let-7c-5p, hsa-miR-6822-3p, hsa-miR-6856-3p, hsa-miR-4443, hsa-miR-513c-3p, hsa-miR-4647, hsa-miR-1229-5p, hsa-miR-128-3p, hsa-miR-1238-5p, hsa-miR-3606-5p, hsa-miR-378a-3p, hsa-miR-6793-5p, hsa-miR-380-5p,
hsa-miR-4538, hsa-miR-193b-3p, hsa-miR-371a-5p, hsa-miR-6079, hsa-miR-105-5p, hsa-miR-4472, hsa-miR-34a-5p, hsa-miR-6846-3p, hsa-miR-363-5p, hsa-miR-6783-5p, hsa-miR-208a-3p, hsa-miR-450b-3p, hsa-miR-3909, hsa-miR-3688-3p, hsa-miR-6782-3p, hsa-miR-1228-5p, hsa-miR-4535, hsa-miR-3913-5p, hsa-miR-4643, hsa-miR-128-2-5p, hsa-miR-223-5p, hsa-miR-4790-3p, hsa-miR-10a-5p, hsa-miR-4728-3p, hsa-miR-4765,
hsa-miR-4777-5p, hsa-miR-519c-5p, hsa-miR-615-3p, hsa-miR-4453, hsa-miR-1229-3p, hsa-miR-1208, hsa-miR-4426, hsa-miR-6845-5p, hsa-miR-487b-5p, hsa-miR-222-3p, hsa-miR-4708-5p, hsa-miR-299-5p, hsa-miR-3915, hsa-miR-7110-5p, hsa-miR-4758-5p, hsa-miR-548l, hsa-miR-181b-5p, hsa-miR-345-3p, hsa-miR-1257, hsa-miR-421, hsa-miR-876-3p, hsa-miR-1468-3p, hsa-miR-4496, hsa-miR-659-3p, hsa-miR-208b-3p,
hsa-miR-589-5p, hsa-miR-6515-5p, hsa-miR-563, hsa-miR-98-5p, hsa-miR-4280, hsa-miR-216a-3p, hsa-miR-29b-3p, hsa-miR-452-5p, hsa-miR-1277-5p, hsa-miR-6839-3p, hsa-miR-656-3p, hsa-miR-9-5p, hsa-miR-1236-3p, hsa-miR-518e-5p, hsa-miR-23a-3p, hsa-miR-6748-5p, hsa-miR-518a-5p, hsa-miR-5089-5p, hsa-miR-874-3p, hsa-miR-32-5p, hsa-miR-3646, hsa-miR-190a-3p, hsa-miR-548g-5p, hsa-miR-411-3p, hsa-miR-4502,
hsa-miR-4738-3p, hsa-miR-4676-3p, hsa-miR-3662, hsa-miR-4653-5p, hsa-miR-181a-5p, hsa-miR-181c-5p
